Ndc80 complex
Candida albicans SC5314, Gene Ontology annotations

An essential outer kinetochore complex involved in the attachment of microtubule ends to the chromosomes during mitosis.

Identifier: GO:0031262
Synonyms: Nuf2-Ndc80 complex
Parent terms: is a protein-containing complex; part of outer kinetochore
Aspect: cellular component
Evidence codes: IBA biological aspect of ancestor; IEA electronic annotation

Genes annotated directly (4):
- CAALFM_C201730WA (kinetochore-associated Ndc80 complex subunit): part of, IBA
- CAALFM_CR02680WA (kinetochore-associated Ndc80 complex subunit): part of, IBA
- CAALFM_CR05840WA (uncharacterized protein): part of, IEA; IBA
- NUF2 (kinetochore-associated Ndc80 complex subunit): part of, IBA
